retropulsion
Mus musculus, Mouse Genome Informatics, Mammalian Phenotype annotations of single-gene genotypes

a tendency to step or walk backwards

Identifier: MP:0010323
Synonyms: backward walking; walking backwards
Parent terms: is a abnormal locomotor behavior
Child terms with annotated genes: novel environmental response-related retropulsion (4)

Genes whose perturbation gives this phenotype (13):
- Espn (espin): Espn<je>/Espn<je> PMID:16588504
- Grid2 (glutamate receptor, ionotropic, delta 2): Grid2<ho-Nancy>/Grid2<ho-Nancy> PMID:2400906
- Kcnj6 (potassium inwardly-rectifying channel, subfamily J, member 6): Kcnj6<wv>/Kcnj6<wv> PMID:8081012
- Kcnq1 (potassium voltage-gated channel, subfamily Q, member 1): Kcnq1<vtg-3J>/Kcnq1<vtg-3J>
- Myo6 (myosin VI): Myo6<Mhdatlc>/Myo6<+> PMID:10900098
- Myo7a (myosin VIIA): Myo7a<sh1-6J>/Myo7a<sh1-6J>; Myo7a<sh1-13J>/Myo7a<sh1-13J>
- Ndufs4 (NADH:ubiquinone oxidoreductase core subunit S4): Ndufs4<tm1.1Rpa>/Ndufs4<tm1.1Rpa> PMID:20534480
- nmf370: nmf370/nmf370
- Pcdh15 (protocadherin 15): Pcdh15<m2Btlr>/Pcdh15<m2Btlr>
- Pedm36: Pedm36/Pedm36<+>
- Prrt2 (proline-rich transmembrane protein 2): Prrt2<tm1a(KOMP)Wtsi>/Prrt2<tm1a(KOMP)Wtsi> PMID:28007585
- Tbob: Tbob/Tbob<+>
- Wt (waltzer-type): Wt/Wt<+> PMID:13834122

Further genes annotated to more specific terms (4):
Abl2, Canx, Cdh23, Cplx2
